# neuron migration (GO:0001764)

Organism: Caenorhabditis elegans
Source: WormEnrichr library GO Biological Process AutoRIF Predicted zscore
Set type: genes predicted for the term from their co-expression with genes already linked to it

Genes (200):
aat-3 acy-1 aex-3 agr-1 ajm-1 alg-1 apa-2 apl-1 arrd-4 atgp-1 attf-4 B0198.3 bam-2 bug-1 C02B10.3 C05E11.3 C11E4.6 C14A11.2 C29H12.6 C35E7.4 cbp-1 ccb-1 cdh-1 cdh-9 ceh-20
ceh-6 cest-19 cfi-1 chd-7 che-12 che-2 che-3 chts-1 cls-3 cpna-5 crb-1 ctbp-1 daf-19 daf-3 ddr-1 ddr-2 dep-1 dgk-1 dgn-1 din-1 dip-2 dlg-1 dpy-21 dsh-1 dys-1
ebax-1 efn-2 egl-19 egl-2 egl-30 eri-12 exc-7 F07A5.4 F10E7.9 F10G8.8 F11D5.1 F25F8.1 F26F12.3 F28E10.1 F32B5.7 F33G12.6 F38B6.6 F46H5.4 F47G4.4 F52G3.1 F53B3.5 F54C8.6 F54E4.3 F57A8.1 fln-2
fmi-1 fmil-1 frm-3 ftt-2 gogo-1 gpb-1 grdn-1 grk-1 H10E21.5 hbl-1 hlb-1 hlh-30 hst-3.2 inx-1 jac-1 jip-1 jmjd-3.1 jnk-1 jph-1 K05F1.6 K09F5.6 kal-1 klc-2 lad-2 ldb-1
let-526 lgl-1 lin-14 lin-17 lin-59 lrch-1 lron-11 mab-20 madd-2 magi-1 mapk-15 max-1 mig-10 mig-15 mig-38 miz-1 mpz-1 myrf-2 nab-1 ncam-1 ncx-3 nhr-1 nlr-1 nrx-1 nsy-1
pha-4 pitp-1 plc-1 plx-2 ptp-1 ptp-3 ptrn-1 qui-1 R03H10.2 rgs-6 rhgf-1 rig-1 rig-3 rpm-1 rrc-1 rsf-1 sad-1 sax-3 scd-1 sdn-1 set-19 shn-1 slo-1 sma-9 spc-1
sup-12 sup-37 syd-1 syd-2 syd-9 syg-1 syg-2 T28D6.4 tag-278 ten-1 toca-1 ttx-1 ttyh-1 unc-1 unc-10 unc-103 unc-115 unc-14 unc-18 unc-2 unc-33 unc-36 unc-41 unc-44 unc-5
unc-53 unc-6 unc-70 unc-73 unc-79 unc-80 unc-83 unc-86 vab-15 vab-3 W03G11.4 W06H8.6 Y39G10AR.11 Y43F8C.3 Y54G2A.26 Y64G10A.7 Y67D8C.9 Y73F8A.5 Y97E10AR.1 zag-1 zfh-2 zfp-1 ZK265.7 ZK287.1 zoo-1
